Organism: Homo sapiens
Source: Orphanet rare diseases and associated genes

Associated genes (1):
- IRF6 (interferon regulatory factor 6): disease-causing germline mutation(s), PMID:20301581

Disease: Autosomal dominant popliteal pterygium syndrome
A rare genetic, multiple congenital anomalies syndrome characterized by cleft lip, with or without cleft palate, pits in the lower lip, contractures of the lower extremities, abnormal external genitalia, syndactyly of fingers and/or toes, and a pyramidal skin fold over the hallux nail.
Identifier: ORPHA:1300
Parent terms: is a Popliteal pterygium syndrome; is a Multiple congenital anomalies/dysmorphic syndrome-intellectual disability; is a Genetic multiple congenital anomalies/dysmorphic syndrome-intellectual disability
